heart conduction disease
Homo sapiens, GenCC gene-disease validity submissions

Identifier: MONDO:0000992

Genes (10):
- ACTN2 (actinin alpha 2): limited (autosomal dominant, Genomics England PanelApp)
- ANK2 (ankyrin 2): limited (autosomal dominant, Genomics England PanelApp)
- CLCA2 (chloride channel accessory 2): moderate (autosomal dominant, Genomics England PanelApp)
- EMD (emerin): strong (x-linked, Genomics England PanelApp)
- FLNC (filamin C): limited (autosomal dominant, Genomics England PanelApp)
- GJA5 (gap junction protein alpha 5): limited (autosomal dominant, Genomics England PanelApp)
- KCNK17 (potassium two pore domain channel subfamily K member 17): limited (unknown, Genomics England PanelApp)
- TBX3 (T-box transcription factor 3): limited (autosomal dominant, Genomics England PanelApp)
- TBX5 (T-box transcription factor 5): moderate (autosomal dominant, Genomics England PanelApp)
- TTR (transthyretin): strong (autosomal dominant, Genomics England PanelApp)
